Disease: infantile myofibromatosis 2
Species: Danio rerio
Database: Alliance of Genome Resources disease annotations
Description: An infantile myofibromatosis that has material basis in heterozygous mutation in the NOTCH3 gene on chromosome 19p13.
Identifier: DOID:0070667
Synonyms: IMF2
Parent terms: is a autosomal dominant disease; is a infantile myofibromatosis
Evidence codes: IEA electronic annotation

Associated genes (1):
- notch3 (notch receptor 3): implicated via orthology, IEA based on NOTCH3 (Hsa)
